Planomicrobium okeanokoites: curated Gene Ontology annotations
Source: UniProt-GOA
Evidence codes: EXP inferred from experiment

type II site-specific deoxyribonuclease activity (molecular function, GO:0009036)
- fokIR (Type II restriction enzyme FokI): enables, EXP PMID:9724744
